# ARHGAP26-AS1

Organism: Homo sapiens
Source: Enrichr library lncHUB lncRNA Co-Expression
Set type: genes whose expression correlates most with the named gene across public RNA-seq samples
Resource: https://amp.pharm.mssm.edu/lnchub/

Genes (100):
AGBL5, AKAP14, AKAP19, ANAPC4, ANKMY1, ANKRD36, ANKRD36B, ARHGAP26, ARMC3, ASRGL1, C11orf65, C11orf97, C22orf15, CAPSL, CFAP126, CFAP144, CFAP161, CFAP206, CFAP276, CFAP90, CIMIP1, CROCC2, DCDC2B, DNAJB13, DPM3,
DRC12, DRC2, DUSP28, DYDC1, DYDC2, DYNLT4, EBLN2, ETDA, ETDC, EYA2, FOXJ1, GCNT7, GON7, GPR18, GPR52, GPR82, HOXB4, INO80D, KCNRG, KMT2C, LRRC18, LRRC46, MAK, MEIS1, MORN2,
NME9, NOTCH2NLA, NXNL2, OCLM, OR2D2, PBOV1, PHYKPL, PIERCE1, PLEKHA3, POU5F2, PRSS48, RC3H1, RHEX, RIBC1, RNF183, ROPN1L, RPL27, RPL39, RPS10, RPS27A, SMIM22, SOX17, SPA17, SPATA31G1, SPDYE1,
SPDYE16, SPDYE2, SPDYE21, SPDYE2B, SPDYE5, SPDYE6, SPRY3, STX18, TAS2R13, TAS2R19, TAS2R30, TAS2R4, TAS2R46, TAS2R50, TEKT2, TET2, TNRC6B, TSACC, TYW5, UBE2D2, UCP2, WDPCP, WDR38, WFDC2, ZNF487
